Compound: mAChR-IN-1
Species: Homo sapiens
Database: Probes & Drugs

Targets (5):
- CHRM1 (cholinergic receptor muscarinic 1): biochemical pActivity 7.77
- CHRM2 (cholinergic receptor muscarinic 2): biochemical pActivity 7.77
- CHRM3 (cholinergic receptor muscarinic 3): biochemical pActivity 7.77
- CHRM4 (cholinergic receptor muscarinic 4): biochemical pActivity 7.77
- CHRM5 (cholinergic receptor muscarinic 5): biochemical pActivity 7.77
